# MCM2

Organism: Homo sapiens
Source: Enrichr library PPI Hub Proteins
Set type: proteins that physically interact with the named protein or belong to its complex
Resource: http://amp.pharm.mssm.edu/X2K

Genes (123):
ABCC8, AFT1, AIRE, AKAP8, ASF1, ATM, ATR, AURKA, BLOC1S6, BRCC3, CCL2, CCNA1, CCNB2, CCNC, CCT3, CDC45, CDC6, CDC7, CDK2, CDK4, CDK6, CDK7, CDKN2A, CDT1, CLB5,
CLPB, CPSF1, CSNK2A1, CSNK2A2, DAW, DBF4, DDA1, DIA2, DPA, EMD, ENG, GCD7, GIM3, GIS1, GLN1, GNB5, GSK3B, GTF2B, GTF2H1, H3-4, H4C1, HAP1, HAT1, HSP42, HSP82,
HTA2, HTB1, HTZ1, IKBKE, ING5, KAT2A, KAT7, KCNN1, KIN1, KIN2, LHS1, MAPK9, MBP1, MCM10, MCM2, MCM3, MCM4, MCM5, MCM6, MCM7, MCPH1, MGMT, MMCM3, MMCM6, MOB4,
MPP3, MRC1, ORC1, ORC2, ORC4, ORC5, ORC6, PB2, PHC2, PLK1, PNP, POB3, POC4, PRE5, PRKAG1, PRPF3, RAD52, RAP1, RLF2, RO60, RPA1, RPA14, RPA2, RPA3, RPS4X,
RSC4, RSC58, SET3, SETD1A, SLC1A2, SPT10, SRCAP, SSB1, SSB2, SSE1, SSRP1, SWI1, SWI4, SWI6, TBP, TCEA2, TPSAB1, TRIM21, UBA5, VTA1, WDHD1, YDJ1, YTA7
